Organism: Homo sapiens
Source: miEAA, miRTarBase mature

microRNAs (23):
hsa-miR-10b-5p, hsa-miR-24-1-5p, hsa-miR-24-2-5p, hsa-miR-30b-5p, hsa-miR-3127-3p, hsa-miR-361-3p, hsa-miR-3943, hsa-miR-4323, hsa-miR-484, hsa-miR-5001-3p, hsa-miR-5699-5p, hsa-miR-6512-3p, hsa-miR-656-3p, hsa-miR-6720-5p, hsa-miR-6756-3p, hsa-miR-6778-3p, hsa-miR-6791-3p, hsa-miR-6829-3p, hsa-miR-6836-3p, hsa-miR-6849-3p, hsa-miR-6856-3p, hsa-miR-766-3p, hsa-miR-7856-5p

microRNA set: PRMT7
